microRNA set: positive regulation of vasculogenesis (GO:2001214)
Species: Homo sapiens
Database: miEAA, GO Annotations indirect mature

microRNAs (211):
hsa-let-7e-5p, hsa-miR-1-3p, hsa-miR-103a-3p, hsa-miR-106a-5p, hsa-miR-106b-5p, hsa-miR-10a-3p, hsa-miR-10a-5p, hsa-miR-10b-5p, hsa-miR-1224-3p, hsa-miR-122b-5p, hsa-miR-1236-3p, hsa-miR-1238-3p, hsa-miR-124-3p, hsa-miR-1245b-3p, hsa-miR-125a-3p, hsa-miR-125a-5p, hsa-miR-126-5p, hsa-miR-1268a, hsa-miR-1268b, hsa-miR-1272, hsa-miR-1277-5p, hsa-miR-1295b-5p, hsa-miR-1301-3p, hsa-miR-1304-5p, hsa-miR-130b-3p,
hsa-miR-135a-3p, hsa-miR-141-3p, hsa-miR-148b-3p, hsa-miR-149-5p, hsa-miR-150-5p, hsa-miR-155-5p, hsa-miR-15a-5p, hsa-miR-15b-5p, hsa-miR-16-5p, hsa-miR-17-3p, hsa-miR-17-5p, hsa-miR-181b-2-3p, hsa-miR-181b-3p, hsa-miR-18a-5p, hsa-miR-18b-5p, hsa-miR-1912-3p, hsa-miR-193b-3p, hsa-miR-195-5p, hsa-miR-199a-3p, hsa-miR-19a-3p, hsa-miR-19b-1-5p, hsa-miR-19b-3p, hsa-miR-200a-3p, hsa-miR-200b-3p, hsa-miR-200c-3p,
hsa-miR-203a-3p, hsa-miR-203a-5p, hsa-miR-20a-5p, hsa-miR-20b-5p, hsa-miR-23b-3p, hsa-miR-24-1-5p, hsa-miR-24-3p, hsa-miR-2467-5p, hsa-miR-296-3p, hsa-miR-296-5p, hsa-miR-29b-2-5p, hsa-miR-302a-3p, hsa-miR-302b-3p, hsa-miR-302c-3p, hsa-miR-302d-3p, hsa-miR-302e, hsa-miR-31-5p, hsa-miR-3138, hsa-miR-3140-3p, hsa-miR-3161, hsa-miR-3187-3p, hsa-miR-3188, hsa-miR-3194-5p, hsa-miR-328-3p, hsa-miR-329-3p,
hsa-miR-335-3p, hsa-miR-335-5p, hsa-miR-337-3p, hsa-miR-339-5p, hsa-miR-340-3p, hsa-miR-34a-5p, hsa-miR-362-3p, hsa-miR-3620-3p, hsa-miR-371a-5p, hsa-miR-371b-5p, hsa-miR-372-3p, hsa-miR-372-5p, hsa-miR-373-3p, hsa-miR-373-5p, hsa-miR-374b-3p, hsa-miR-377-3p, hsa-miR-378a-5p, hsa-miR-3911, hsa-miR-3915, hsa-miR-3928-3p, hsa-miR-3934-5p, hsa-miR-3942-3p, hsa-miR-3942-5p, hsa-miR-3975, hsa-miR-412-3p,
hsa-miR-424-5p, hsa-miR-4251, hsa-miR-429, hsa-miR-4302, hsa-miR-4327, hsa-miR-4420, hsa-miR-4427, hsa-miR-4435, hsa-miR-4446-3p, hsa-miR-4470, hsa-miR-4471, hsa-miR-4473, hsa-miR-4474-5p, hsa-miR-4486, hsa-miR-449a, hsa-miR-4524a-5p, hsa-miR-4524b-5p, hsa-miR-4656, hsa-miR-4671-3p, hsa-miR-4671-5p, hsa-miR-4680-3p, hsa-miR-4684-5p, hsa-miR-4695-3p, hsa-miR-4701-5p, hsa-miR-4703-5p,
hsa-miR-4720-5p, hsa-miR-4735-3p, hsa-miR-4757-3p, hsa-miR-4761-5p, hsa-miR-4778-5p, hsa-miR-4795-3p, hsa-miR-4799-5p, hsa-miR-4800-5p, hsa-miR-485-5p, hsa-miR-497-5p, hsa-miR-5000-5p, hsa-miR-5002-5p, hsa-miR-5004-3p, hsa-miR-500a-3p, hsa-miR-500b-3p, hsa-miR-503-5p, hsa-miR-512-3p, hsa-miR-5187-3p, hsa-miR-5195-5p, hsa-miR-519d-3p, hsa-miR-520a-3p, hsa-miR-520b-3p, hsa-miR-520c-3p, hsa-miR-520d-3p, hsa-miR-520e-3p,
hsa-miR-520f-3p, hsa-miR-526b-3p, hsa-miR-548aa, hsa-miR-548ap-3p, hsa-miR-548as-3p, hsa-miR-548at-3p, hsa-miR-548ay-3p, hsa-miR-548c-3p, hsa-miR-548s, hsa-miR-548t-3p, hsa-miR-551b-5p, hsa-miR-5692b, hsa-miR-5692c, hsa-miR-578, hsa-miR-580-3p, hsa-miR-585-3p, hsa-miR-587, hsa-miR-588, hsa-miR-599, hsa-miR-615-3p, hsa-miR-616-5p, hsa-miR-627-3p, hsa-miR-636, hsa-miR-640, hsa-miR-646,
hsa-miR-648, hsa-miR-6512-3p, hsa-miR-659-3p, hsa-miR-670-3p, hsa-miR-6715a-3p, hsa-miR-6720-5p, hsa-miR-6748-3p, hsa-miR-6750-5p, hsa-miR-6754-3p, hsa-miR-6765-5p, hsa-miR-6771-3p, hsa-miR-6778-3p, hsa-miR-6787-3p, hsa-miR-6790-3p, hsa-miR-6816-3p, hsa-miR-6821-3p, hsa-miR-6822-5p, hsa-miR-6827-3p, hsa-miR-6837-3p, hsa-miR-6838-5p, hsa-miR-6849-3p, hsa-miR-6858-3p, hsa-miR-6869-5p, hsa-miR-6870-3p, hsa-miR-6884-5p,
hsa-miR-6890-3p, hsa-miR-7152-3p, hsa-miR-759, hsa-miR-764, hsa-miR-8059, hsa-miR-8064, hsa-miR-8066, hsa-miR-8080, hsa-miR-8485, hsa-miR-9-5p, hsa-miR-93-5p
